Pathway: altered Notch signaling pathway involving promoters
Species: Homo sapiens
Database: Rat Genome Database Pathway Ontology annotations
Description: An altered Notch signaling pathway due to mutation(s) in the promoters of target gene(s).
Identifier: PW:0000343
Parent terms: is a altered Notch signaling pathway
Evidence codes: TAS traceable author statement

Genes annotated directly (1):
- HEY1 (hes related family bHLH transcription factor with YRPW motif 1): TAS PMID:12548545
